Organism: Homo sapiens
Source: Human Protein Atlas

Genes (514):
- ABI3: (cell type enhanced, 45.7 nCPM)
- ACOT9: (cell type enhanced, 123.6 nCPM)
- ADA2 (adenosine deaminase 2): (cell type enhanced, 181.3 nCPM)
- ADAM19: (cell type enhanced, 132.9 nCPM)
- ADAM28: (cell type enhanced, 219.8 nCPM)
- ADAM8: (cell type enhanced, 76.7 nCPM)
- ADAMDEC1: (cell type enhanced, 13.1 nCPM)
- ADCY7: (cell type enhanced, 128.9 nCPM)
- ADPRH: (cell type enhanced, 21.7 nCPM)
- ADRA2B: (cell type enhanced, 5.5 nCPM)
- AIF1: (group enriched, 903.3 nCPM)
- ALOX15: (cell type enhanced, 35.2 nCPM)
- AMZ1: (cell type enhanced, 87.6 nCPM)
- ANKRD44: (cell type enhanced, 603.5 nCPM)
- AOAH: (cell type enhanced, 579.4 nCPM)
- APOBR (apolipoprotein B receptor): (cell type enhanced, 32.5 nCPM)
- APOL3: (cell type enhanced, 42.2 nCPM)
- AREG: (cell type enhanced, 1501.6 nCPM)
- ARHGAP30: (cell type enhanced, 99.2 nCPM)
- ARHGAP31: (cell type enhanced, 283.3 nCPM)
- ARHGAP4: (cell type enhanced, 28.7 nCPM)
- ARL4C: (cell type enhanced, 308.9 nCPM)
- ARRB2: (cell type enhanced, 191.8 nCPM)
- ASCL4: (cell type enhanced, 2.2 nCPM)
- ASPHD2: (cell type enhanced, 17.3 nCPM)
- ASTL: (cell type enhanced, 56.3 nCPM)
- ATP13A3: (cell type enhanced, 568.9 nCPM)
- ATP2B1: (cell type enhanced, 982.0 nCPM)
- B2M: (cell type enhanced, 3645.2 nCPM)
- BATF3: (cell type enhanced, 73.8 nCPM)
- BCAT1: (cell type enhanced, 346.3 nCPM)
- BCL11A: (cell type enhanced, 181.3 nCPM)
- BID: (cell type enhanced, 454.8 nCPM)
- BIRC3: (cell type enhanced, 836.4 nCPM)
- BTK: (cell type enhanced, 73.7 nCPM)
- BTLA: (cell type enhanced, 27.7 nCPM)
- BTN2A2: (cell type enhanced, 44.2 nCPM)
- C10orf105: (cell type enhanced, 9.9 nCPM)
- C11orf21: (cell type enhanced, 18.4 nCPM)
- C19orf38: (cell type enhanced, 36.0 nCPM)
- C1orf162: (cell type enhanced, 418.4 nCPM)
- C1orf54: (cell type enhanced, 211.2 nCPM)
- C5AR2: (cell type enhanced, 35.4 nCPM)
- C9orf72: (cell type enhanced, 333.9 nCPM)
- CARD16: (cell type enhanced, 206.7 nCPM)
- CASP1: (cell type enhanced, 113.2 nCPM)
- CBFA2T3: (cell type enhanced, 99.6 nCPM)
- CCL13: (cell type enhanced, 20.6 nCPM)
- CCL17: (cell type enriched, 124.1 nCPM)
- CCL22: (cell type enriched, 159.5 nCPM)
- CCL24: (cell type enhanced, 28.5 nCPM)
- CCL3: (cell type enhanced, 17.2 nCPM)
- CCL3L3: (group enriched, 3.8 nCPM)
- CCL4: (cell type enhanced, 59.5 nCPM)
- CCL4L2: (cell type enhanced, 13.2 nCPM)
- CCR1: (cell type enhanced, 32.3 nCPM)
- CCR2: (group enriched, 22.8 nCPM)
- CCR5: (group enriched, 21.5 nCPM)
- CCR7: (cell type enhanced, 228.4 nCPM)
- CCRL2: (cell type enhanced, 22.4 nCPM)
- CD101: (cell type enhanced, 8.3 nCPM)
- CD180: (cell type enhanced, 17.7 nCPM)
- CD1A: (cell type enriched, 57.6 nCPM)
- CD1B: (cell type enriched, 82.7 nCPM)
- CD1C: (cell type enriched, 625.6 nCPM)
- CD1D: (cell type enhanced, 52.9 nCPM)
- CD1E (CD1e molecule): (cell type enriched, 352.2 nCPM)
- CD200R1: (cell type enhanced, 66.7 nCPM)
- CD207: (group enriched, 6.8 nCPM)
- CD244: (cell type enhanced, 11.2 nCPM)
- CD274: (cell type enhanced, 33.1 nCPM)
- CD300A: (cell type enhanced, 60.8 nCPM)
- CD300C: (cell type enhanced, 14.2 nCPM)
- CD300H (CD300H molecule (gene/pseudogene)): (group enriched, 3.7 nCPM)
- CD300LB: (group enriched, 49.5 nCPM)
- CD302: (cell type enhanced, 108.1 nCPM)
- CD33: (cell type enhanced, 68.5 nCPM)
- CD37: (cell type enhanced, 299.3 nCPM)
- CD4: (cell type enhanced, 136.3 nCPM)
- CD40: (cell type enhanced, 102.8 nCPM)
- CD44: (cell type enhanced, 1408.4 nCPM)
- CD48: (cell type enhanced, 190.7 nCPM)
- CD5: (cell type enhanced, 10.9 nCPM)
- CD53: (cell type enhanced, 277.3 nCPM)
- CD58: (cell type enhanced, 403.1 nCPM)
- CD68: (cell type enhanced, 36.0 nCPM)
- CD70 (CD70 molecule): (cell type enhanced, 8.8 nCPM)
- CD72: (cell type enhanced, 55.1 nCPM)
- CD74 (CD74 molecule): (cell type enhanced, 14449.7 nCPM)
- CD80: (cell type enhanced, 30.8 nCPM)
- CD83: (cell type enhanced, 2003.3 nCPM)
- CD84: (cell type enhanced, 74.1 nCPM)
- CD86: (group enriched, 462.0 nCPM)
- CD93: (cell type enhanced, 53.2 nCPM)
- CDH23: (cell type enhanced, 140.0 nCPM)
- CEACAM4: (cell type enhanced, 2.4 nCPM)
- CFP: (cell type enhanced, 2.6 nCPM)
- CHMP1B (charged multivesicular body protein 1B): (cell type enhanced, 2.8 nCPM)
- CHN2: (cell type enhanced, 513.6 nCPM)
- CIITA: (cell type enhanced, 521.5 nCPM)
- CKLF: (cell type enhanced, 196.5 nCPM)
- CLEC10A: (cell type enriched, 662.6 nCPM)
- CLEC12A: (cell type enhanced, 81.8 nCPM)
- CLEC1A: (cell type enhanced, 24.6 nCPM)
- CLEC2B: (cell type enhanced, 166.3 nCPM)
- CLEC4A: (cell type enhanced, 3.1 nCPM)
- CLEC4F: (cell type enhanced, 22.3 nCPM)
- CLEC5A: (cell type enhanced, 35.3 nCPM)
- CLEC6A: (cell type enhanced, 1.5 nCPM)
- CLEC7A: (cell type enhanced, 386.5 nCPM)
- CLEC9A: (group enriched, 87.9 nCPM)
- CLIC1: (cell type enhanced, 131.0 nCPM)
- CLIC2: (cell type enhanced, 196.6 nCPM)
- CLNK (cytokine dependent hematopoietic cell linker): (cell type enhanced, 312.8 nCPM)
- CMTM3: (cell type enhanced, 75.1 nCPM)
- CMTM6: (cell type enhanced, 508.2 nCPM)
- CMTM7: (cell type enhanced, 220.3 nCPM)
- CORO1A (coronin 1A): (cell type enhanced, 203.1 nCPM)
- COTL1 (coactosin like F-actin binding protein 1): (cell type enhanced, 1071.5 nCPM)
- COXFA4L3 (cytochrome c oxidase associated subunit FA4L3): (cell type enhanced, 769.7 nCPM)
- CPVL: (cell type enhanced, 1103.0 nCPM)
- CRIP1: (cell type enhanced, 686.2 nCPM)
- CRIP3: (cell type enhanced, 4.3 nCPM)
- CSF1R: (cell type enhanced, 124.0 nCPM)
- CSF2RA (colony stimulating factor 2 receptor subunit alpha): (cell type enhanced, 771.2 nCPM)
- CST3: (cell type enhanced, 11109.8 nCPM)
- CST7: (cell type enhanced, 202.3 nCPM)
- CTSH: (cell type enhanced, 385.5 nCPM)
- CTSS: (cell type enhanced, 622.1 nCPM)
- CTSZ (cathepsin Z): (cell type enhanced, 681.9 nCPM)
- CTTNBP2NL: (cell type enhanced, 243.2 nCPM)
- CXCL10: (cell type enhanced, 35.5 nCPM)
- CXCL3: (cell type enhanced, 806.9 nCPM)
- CXCL8: (cell type enhanced, 5291.0 nCPM)
- CXCL9: (cell type enhanced, 39.6 nCPM)
- CXCR4: (cell type enhanced, 461.8 nCPM)
- CYBA: (cell type enhanced, 1107.9 nCPM)
- CYP2S1: (cell type enhanced, 61.0 nCPM)
- CYRIA: (cell type enhanced, 630.5 nCPM)
- CYSLTR2: (cell type enhanced, 41.7 nCPM)
- CYTH4: (cell type enhanced, 94.7 nCPM)
- CYTIP: (cell type enhanced, 492.5 nCPM)
- DAPP1: (cell type enhanced, 284.6 nCPM)
- DENND1C: (cell type enhanced, 19.6 nCPM)
- DEXI: (cell type enhanced, 119.0 nCPM)
- DNASE1L3: (cell type enhanced, 130.0 nCPM)
- DOCK10: (cell type enhanced, 485.5 nCPM)
- DOCK2: (cell type enhanced, 364.7 nCPM)
- DOK2: (cell type enhanced, 166.0 nCPM)
- DPEP2: (cell type enhanced, 41.3 nCPM)
- DUSP2: (cell type enhanced, 607.2 nCPM)
- EBI3: (cell type enhanced, 71.9 nCPM)
- EDEM1: (cell type enhanced, 166.3 nCPM)
- EEIG2: (cell type enhanced, 159.1 nCPM)
- EMILIN2: (cell type enhanced, 295.1 nCPM)
- EMP3: (cell type enhanced, 752.3 nCPM)
- ENHO: (cell type enhanced, 37.7 nCPM)
- ENO4: (cell type enhanced, 96.4 nCPM)
- ENSG00000249141: (cell type enhanced, 12.1 nCPM)
- ENSG00000249240: (cell type enhanced, 69.2 nCPM)
- ENSG00000283321: (cell type enhanced, 12.8 nCPM)
- ENSG00000285446: (cell type enhanced, 5.7 nCPM)
- ENSG00000285880: (cell type enhanced, 1.1 nCPM)
- ENSG00000289694: (cell type enhanced, 9.3 nCPM)
- ENSG00000289768: (group enriched, 69.5 nCPM)
- ENSG00000290149: (cell type enhanced, 19.4 nCPM)
- ENTPD1: (cell type enhanced, 342.1 nCPM)
- EPSTI1: (cell type enhanced, 130.9 nCPM)
- EREG: (cell type enhanced, 393.0 nCPM)
- ETV3 (ETS variant transcription factor 3): (cell type enhanced, 325.2 nCPM)
- ETV3L: (cell type enhanced, 7.1 nCPM)
- EVI2A: (cell type enhanced, 15.9 nCPM)
- EVI2B: (cell type enhanced, 178.9 nCPM)
- FCER1A: (cell type enriched, 1200.2 nCPM)
- FCER1G: (cell type enhanced, 1062.3 nCPM)
- FCGR2B: (cell type enhanced, 237.0 nCPM)
- FCGR2C: (group enriched, 22.8 nCPM)
- FCHO1: (cell type enhanced, 42.5 nCPM)
- FCN1: (cell type enhanced, 203.9 nCPM)
- FES: (cell type enhanced, 57.7 nCPM)
- FFAR3 (free fatty acid receptor 3): (cell type enhanced, 1.8 nCPM)
- FGD2: (cell type enhanced, 154.3 nCPM)
- FGL2: (cell type enhanced, 535.7 nCPM)
- FGR: (cell type enhanced, 133.3 nCPM)
- FLT3: (cell type enhanced, 332.1 nCPM)
- FNBP1: (cell type enhanced, 934.8 nCPM)
- FNIP2: (cell type enhanced, 452.5 nCPM)
- FOXN2: (cell type enhanced, 229.5 nCPM)
- FPR3: (cell type enhanced, 304.3 nCPM)
- FTH1: (cell type enhanced, 17857.5 nCPM)
- FUT1: (cell type enhanced, 13.6 nCPM)
- FXYD5: (cell type enhanced, 306.4 nCPM)
- FZD2: (cell type enhanced, 11.6 nCPM)
- G0S2: (cell type enhanced, 1751.5 nCPM)
- GAB3: (cell type enhanced, 69.0 nCPM)
- GAPT: (cell type enhanced, 34.1 nCPM)
- GAS7: (cell type enhanced, 349.5 nCPM)
- GCSAM: (cell type enhanced, 2.1 nCPM)
- GFRA2: (cell type enhanced, 64.6 nCPM)
- GGTA1: (cell type enhanced, 207.2 nCPM)
- GIMAP4 (GTPase, IMAP family member 4): (cell type enhanced, 42.8 nCPM)
- GLA: (cell type enhanced, 332.0 nCPM)
- GLIPR1 (GLI pathogenesis related 1): (cell type enhanced, 294.5 nCPM)
- GLIPR2: (cell type enhanced, 194.0 nCPM)
- GMFG: (cell type enhanced, 290.8 nCPM)
- GNA12: (cell type enhanced, 279.4 nCPM)
- GNA13 (G protein subunit alpha 13): (cell type enhanced, 549.6 nCPM)
- GPAT3: (cell type enhanced, 786.7 nCPM)
- GPR132: (cell type enhanced, 185.7 nCPM)
- GPR137B: (cell type enhanced, 264.1 nCPM)
- GPR141: (cell type enhanced, 2.7 nCPM)
- GPR157: (cell type enhanced, 201.3 nCPM)
- GPR183: (cell type enhanced, 1208.2 nCPM)
- GPR31: (cell type enhanced, 3.4 nCPM)
- GPR33: (cell type enhanced, 1.0 nCPM)
- GPR65: (cell type enhanced, 73.1 nCPM)
- GPRIN3: (cell type enhanced, 186.5 nCPM)
- GRB2: (cell type enhanced, 523.0 nCPM)
- GRK3: (cell type enhanced, 375.7 nCPM)
- HACD4 (3-hydroxyacyl-CoA dehydratase 4): (cell type enhanced, 86.9 nCPM)
- HAVCR2: (group enriched, 137.3 nCPM)
- HCK: (cell type enhanced, 207.9 nCPM)
- HCLS1: (cell type enhanced, 293.7 nCPM)
- HCST: (cell type enhanced, 395.6 nCPM)
- HDAC9: (cell type enhanced, 1768.4 nCPM)
- HLA-DMA (major histocompatibility complex, class II, DM alpha): (cell type enhanced, 733.8 nCPM)
- HLA-DMB (major histocompatibility complex, class II, DM beta): (cell type enhanced, 130.9 nCPM)
- HLA-DOA: (cell type enhanced, 4.8 nCPM)
- HLA-DPA1: (cell type enriched, 2885.7 nCPM)
- HLA-DPB1: (cell type enhanced, 6181.4 nCPM)
- HLA-DQA1: (group enriched, 1481.0 nCPM)
- HLA-DQA2: (cell type enhanced, 62.8 nCPM)
- HLA-DQB1: (cell type enhanced, 1347.6 nCPM)
- HLA-DQB2: (group enriched, 18.3 nCPM)
- HLA-DRA: (cell type enriched, 2677.3 nCPM)
- HLA-DRB1: (cell type enhanced, 4053.3 nCPM)
- HLA-DRB5: (cell type enhanced, 423.2 nCPM)
- HLX: (cell type enhanced, 16.1 nCPM)
- HTR3A: (cell type enhanced, 2.4 nCPM)
- HTR7: (cell type enhanced, 42.1 nCPM)
- ICOSLG: (cell type enhanced, 2.1 nCPM)
- ID2: (cell type enhanced, 1027.0 nCPM)
- IDO1: (cell type enhanced, 109.7 nCPM)
- IER5: (cell type enhanced, 282.7 nCPM)
- IFNGR1 (interferon gamma receptor 1): (cell type enhanced, 374.8 nCPM)
- IFNL1: (group enriched, 6.7 nCPM)
- IGFLR1: (cell type enhanced, 17.1 nCPM)
- IGSF6: (cell type enhanced, 109.8 nCPM)
- IL10: (cell type enhanced, 24.7 nCPM)
- IL10RA: (cell type enhanced, 186.9 nCPM)
- IL12RB1: (cell type enhanced, 10.4 nCPM)
- IL13RA1: (cell type enhanced, 279.3 nCPM)
- IL15: (cell type enhanced, 149.7 nCPM)
- IL1B: (cell type enhanced, 1016.3 nCPM)
- IL21R: (cell type enhanced, 42.2 nCPM)
- IL23A: (cell type enhanced, 54.9 nCPM)
- IL2RG: (cell type enhanced, 2.3 nCPM)
- IL36R: (cell type enhanced, 39.6 nCPM)
- IL4I1: (cell type enhanced, 244.4 nCPM)
- INSIG1: (cell type enhanced, 1590.9 nCPM)
- INSL6 (insulin like 6): (cell type enhanced, 43.9 nCPM)
- INSYN2B: (cell type enhanced, 88.1 nCPM)
- IRAK2: (cell type enhanced, 152.6 nCPM)
- IRF4: (cell type enhanced, 123.5 nCPM)
- IRF5: (cell type enhanced, 28.5 nCPM)
- IRF8: (cell type enhanced, 357.1 nCPM)
- ITGA4: (cell type enhanced, 184.0 nCPM)
- ITGAM: (cell type enhanced, 94.6 nCPM)
- ITGAX: (cell type enhanced, 292.5 nCPM)
- ITGB2: (cell type enhanced, 399.5 nCPM)
- ITGB7 (integrin subunit beta 7): (cell type enhanced, 16.6 nCPM)
- JAML: (cell type enhanced, 419.8 nCPM)
- JARID2: (cell type enhanced, 977.3 nCPM)
- KBTBD8: (cell type enhanced, 28.4 nCPM)
- KCNAB2: (cell type enhanced, 100.0 nCPM)
- KCNK13: (cell type enhanced, 75.7 nCPM)
- KCNN1: (cell type enhanced, 8.8 nCPM)
- KDM2B: (cell type enhanced, 227.5 nCPM)
- KLHL6: (cell type enhanced, 126.9 nCPM)
- KMO: (cell type enhanced, 126.8 nCPM)
- KYNU: (cell type enhanced, 837.5 nCPM)
- LAPTM5: (cell type enhanced, 473.8 nCPM)
- LAT2: (cell type enhanced, 132.4 nCPM)
- LCP1: (cell type enhanced, 637.7 nCPM)
- LFNG: (cell type enhanced, 41.3 nCPM)
- LGALS1: (cell type enhanced, 1781.1 nCPM)
- LGALS2: (cell type enhanced, 636.9 nCPM)
- LGALS9: (cell type enhanced, 91.8 nCPM)
- LILRA1: (cell type enhanced, 1.9 nCPM)
- LILRA2: (cell type enhanced, 3.9 nCPM)
- LILRB2: (cell type enhanced, 8.5 nCPM)
- LIMD2 (LIM domain containing 2): (cell type enhanced, 4.1 nCPM)
- LINGO3: (cell type enhanced, 34.5 nCPM)
- LORICRIN: (cell type enhanced, 4.7 nCPM)
- LPAR6: (cell type enhanced, 313.3 nCPM)
- LPXN: (cell type enhanced, 190.7 nCPM)
- LRRC18: (group enriched, 11.9 nCPM)
- LRRC25: (cell type enhanced, 41.7 nCPM)
- LRRK1: (cell type enhanced, 177.4 nCPM)
- LSP1: (cell type enhanced, 28.1 nCPM)
- LST1: (cell type enhanced, 432.6 nCPM)
- LY86: (cell type enhanced, 163.0 nCPM)
- LY9: (cell type enhanced, 47.6 nCPM)
- LYZ (lysozyme): (cell type enhanced, 4982.0 nCPM)
- MALT1: (cell type enhanced, 328.8 nCPM)
- MAN2B1: (cell type enhanced, 54.6 nCPM)
- MANBA: (cell type enhanced, 298.1 nCPM)
- MAP2K1: (cell type enhanced, 568.3 nCPM)
- MAP4K1: (cell type enhanced, 30.7 nCPM)
- MB21D2: (cell type enhanced, 211.9 nCPM)
- MCOLN2: (cell type enhanced, 246.8 nCPM)
- MCTP1: (cell type enhanced, 549.5 nCPM)
- MFNG: (cell type enhanced, 36.0 nCPM)
- MGAT1: (cell type enhanced, 276.5 nCPM)
- MICAL1: (cell type enhanced, 57.9 nCPM)
- MILR1: (cell type enhanced, 30.7 nCPM)
- MMP19 (matrix metallopeptidase 19): (cell type enhanced, 117.0 nCPM)
- MNDA: (cell type enhanced, 323.6 nCPM)
- MOB3A: (cell type enhanced, 209.4 nCPM)
- MPEG1: (cell type enhanced, 121.2 nCPM)
- MRC1: (cell type enhanced, 481.2 nCPM)
- MS4A4A: (cell type enhanced, 297.8 nCPM)
- MS4A4E: (group enriched, 277.1 nCPM)
- MS4A6A: (cell type enhanced, 629.4 nCPM)
- MSR1: (cell type enhanced, 188.4 nCPM)
- MYD88: (cell type enhanced, 59.1 nCPM)
- MYO1F: (cell type enhanced, 227.4 nCPM)
- MYO1G (myosin IG): (cell type enhanced, 44.2 nCPM)
- NCKAP1L: (cell type enhanced, 143.8 nCPM)
- NETO2: (cell type enhanced, 75.2 nCPM)
- NFKB1: (cell type enhanced, 1331.0 nCPM)
- NFKBIA: (cell type enhanced, 2053.9 nCPM)
- NFKBID: (cell type enhanced, 287.1 nCPM)
- NFKBIE: (cell type enhanced, 74.3 nCPM)
- NINJ1: (cell type enhanced, 244.0 nCPM)
- NLRP3: (cell type enhanced, 28.6 nCPM)
- NOD2: (cell type enhanced, 35.9 nCPM)
- NR4A2: (cell type enhanced, 694.3 nCPM)
- NR4A3: (cell type enhanced, 701.7 nCPM)
- OGFRL1 (opioid growth factor receptor like 1): (cell type enhanced, 266.8 nCPM)
- OPN3: (cell type enhanced, 115.7 nCPM)
- OR2B11: (group enriched, 1.6 nCPM)
- OSCAR: (cell type enhanced, 4.5 nCPM)
- OTULINL: (cell type enhanced, 143.4 nCPM)
- P2RX7: (cell type enhanced, 108.6 nCPM)
- P2RY10: (group enriched, 41.0 nCPM)
- P2RY13: (cell type enhanced, 36.8 nCPM)
- P2RY14: (cell type enhanced, 260.7 nCPM)
- P2RY6: (cell type enhanced, 78.3 nCPM)
- PAPSS2: (cell type enhanced, 427.1 nCPM)
- PARVG: (cell type enhanced, 124.8 nCPM)
- PDCD1LG2: (cell type enhanced, 21.1 nCPM)
- PDE4A: (cell type enhanced, 306.8 nCPM)
- PDGFB: (cell type enhanced, 34.9 nCPM)
- PID1: (cell type enhanced, 808.9 nCPM)
- PIK3R5: (cell type enhanced, 375.3 nCPM)
- PIK3R6: (cell type enhanced, 21.5 nCPM)
- PLAUR: (cell type enhanced, 1115.4 nCPM)
- PLCB2: (cell type enhanced, 57.5 nCPM)
- PLEKHO1: (cell type enhanced, 226.4 nCPM)
- POGLUT1: (cell type enhanced, 92.2 nCPM)
- POU2F2 (POU class 2 homeobox 2): (cell type enhanced, 168.4 nCPM)
- PPIF: (cell type enhanced, 178.0 nCPM)
- PPT1: (cell type enhanced, 244.6 nCPM)
- PRAM1: (cell type enhanced, 42.2 nCPM)
- PRCP: (cell type enhanced, 210.4 nCPM)
- PSMB9: (cell type enhanced, 119.9 nCPM)
- PSTPIP1: (cell type enhanced, 51.5 nCPM)
- PTAFR: (cell type enhanced, 80.2 nCPM)
- PTGDR2: (cell type enhanced, 2.9 nCPM)
- PTGER4: (cell type enhanced, 135.5 nCPM)
- PTPN1: (cell type enhanced, 452.3 nCPM)
- PTPRE (protein tyrosine phosphatase receptor type E): (cell type enhanced, 465.2 nCPM)
- PXT1: (cell type enhanced, 7.3 nCPM)
- PYCARD: (cell type enhanced, 266.3 nCPM)
- RAB31: (cell type enhanced, 588.0 nCPM)
- RAB39A: (cell type enhanced, 24.2 nCPM)
- RAB7B: (cell type enhanced, 205.3 nCPM)
- RAB8B: (cell type enhanced, 405.3 nCPM)
- RAPGEF1: (cell type enhanced, 623.3 nCPM)
- RASSF2: (cell type enhanced, 153.9 nCPM)
- RASSF3: (cell type enhanced, 283.2 nCPM)
- RASSF4: (cell type enhanced, 155.8 nCPM)
- RASSF5: (cell type enhanced, 143.9 nCPM)
- RBPJ: (cell type enhanced, 731.7 nCPM)
- REL: (cell type enhanced, 989.3 nCPM)
- RELT: (cell type enhanced, 69.2 nCPM)
- RFPL4A (ret finger protein like 4A): (cell type enhanced, 1.2 nCPM)
- RFTN1 (raftlin, lipid raft linker 1): (cell type enhanced, 294.2 nCPM)
- RGCC: (cell type enhanced, 375.2 nCPM)
- RGS1: (cell type enhanced, 611.7 nCPM)
- RGS10: (cell type enhanced, 404.6 nCPM)
- RGS19: (cell type enhanced, 87.3 nCPM)
- RGS2: (cell type enhanced, 607.0 nCPM)
- RHOF: (cell type enhanced, 101.9 nCPM)
- RHOG: (cell type enhanced, 207.2 nCPM)
- RIN3: (cell type enhanced, 281.2 nCPM)
- RIPK2 (receptor interacting serine/threonine kinase 2): (cell type enhanced, 241.9 nCPM)
- RNASE6: (cell type enhanced, 216.1 nCPM)
- RNF144B: (cell type enhanced, 613.5 nCPM)
- RNF166: (cell type enhanced, 49.6 nCPM)
- RTN1: (cell type enhanced, 747.5 nCPM)
- RUBCNL: (cell type enhanced, 123.8 nCPM)
- RUFY4: (cell type enhanced, 6.4 nCPM)
- RUNX3: (cell type enhanced, 179.1 nCPM)
- S100A4: (cell type enhanced, 2551.9 nCPM)
- S100B: (cell type enhanced, 159.1 nCPM)
- S100Z: (cell type enhanced, 45.0 nCPM)
- SAMHD1: (cell type enhanced, 445.9 nCPM)
- SASH3: (cell type enhanced, 31.7 nCPM)
- SAT1: (cell type enhanced, 5324.4 nCPM)
- SCIMP: (cell type enhanced, 56.1 nCPM)
- SECTM1: (cell type enhanced, 23.4 nCPM)
- SELPLG: (cell type enhanced, 58.9 nCPM)
- SEMA6B: (cell type enhanced, 44.6 nCPM)
- SEPTIN6: (cell type enhanced, 295.7 nCPM)
- SERPINB9: (cell type enhanced, 925.9 nCPM)
- SGK1: (cell type enhanced, 698.7 nCPM)
- SH2B3: (cell type enhanced, 297.9 nCPM)
- SH3TC1: (cell type enhanced, 83.0 nCPM)
- SIGLEC10: (cell type enhanced, 27.4 nCPM)
- SIGLEC12: (cell type enhanced, 2.0 nCPM)
- SIGLEC14: (cell type enhanced, 1.1 nCPM)
- SIGLEC7: (cell type enhanced, 10.0 nCPM)
- SIGLEC9: (cell type enhanced, 31.6 nCPM)
- SIRPB2: (cell type enhanced, 31.8 nCPM)
- SLAMF1: (cell type enhanced, 15.1 nCPM)
- SLAMF7: (cell type enhanced, 96.4 nCPM)
- SLAMF8: (cell type enhanced, 66.3 nCPM)
- SLAMF9: (cell type enhanced, 21.5 nCPM)
- SLC15A3: (cell type enhanced, 48.5 nCPM)
- SLC17A9: (cell type enhanced, 14.0 nCPM)
- SLC22A13: (cell type enhanced, 5.5 nCPM)
- SLC25A19: (cell type enhanced, 87.9 nCPM)
- SLC2A3: (cell type enhanced, 488.0 nCPM)
- SLC37A2: (cell type enhanced, 27.6 nCPM)
- SLC43A3: (cell type enhanced, 4.9 nCPM)
- SLC46A2: (cell type enhanced, 10.6 nCPM)
- SLC7A11: (cell type enhanced, 119.4 nCPM)
- SLC9A7: (cell type enhanced, 148.3 nCPM)
- SLCO5A1: (cell type enhanced, 78.6 nCPM)
- SNAI1: (cell type enhanced, 35.8 nCPM)
- SNX10: (cell type enhanced, 168.5 nCPM)
- SNX20 (sorting nexin 20): (cell type enhanced, 34.2 nCPM)
- SNX8 (sorting nexin 8): (cell type enhanced, 176.2 nCPM)
- SPECC1: (cell type enhanced, 176.6 nCPM)
- SPI1: (cell type enhanced, 416.6 nCPM)
- SPNS3: (cell type enhanced, 31.6 nCPM)
- SRGN (serglycin): (cell type enhanced, 3895.2 nCPM)
- ST8SIA4: (cell type enhanced, 356.7 nCPM)
- STARD8: (cell type enhanced, 19.8 nCPM)
- STK10: (cell type enhanced, 237.9 nCPM)
- STK17B: (cell type enhanced, 761.5 nCPM)
- STK4: (cell type enhanced, 653.6 nCPM)
- STX11: (cell type enhanced, 270.9 nCPM)
- SULF2: (cell type enhanced, 316.4 nCPM)
- SYK: (cell type enhanced, 311.6 nCPM)
- TAMALIN (trafficking regulator and scaffold protein tamalin): (cell type enhanced, 162.6 nCPM)
- TASL: (cell type enhanced, 66.3 nCPM)
- TCOF1: (cell type enhanced, 138.4 nCPM)
- TET2 (tet methylcytosine dioxygenase 2): (cell type enhanced, 585.8 nCPM)
- TEX14: (cell type enhanced, 602.4 nCPM)
- TFEC: (cell type enhanced, 93.8 nCPM)
- TGFBI: (cell type enhanced, 156.6 nCPM)
- THEMIS2: (cell type enhanced, 123.7 nCPM)
- TIFAB: (group enriched, 26.8 nCPM)
- TLDC2 (TBC/LysM-associated domain containing 2): (cell type enhanced, 25.7 nCPM)
- TLR1: (cell type enhanced, 71.1 nCPM)
- TLR7 (toll like receptor 7): (cell type enhanced, 11.1 nCPM)
- TM6SF1: (cell type enhanced, 59.9 nCPM)
- TMEM106A: (cell type enhanced, 46.8 nCPM)
- TMEM114: (cell type enhanced, 1.8 nCPM)
- TMEM132E: (cell type enhanced, 4.6 nCPM)
- TMEM156: (cell type enhanced, 61.4 nCPM)
- TMEM273: (cell type enhanced, 51.2 nCPM)
- TMSB4X (thymosin beta 4 X-linked): (cell type enhanced, 22882.3 nCPM)
- TNFRSF1B: (cell type enhanced, 285.4 nCPM)
- TNFRSF4: (cell type enhanced, 41.2 nCPM)
- TNFRSF9: (cell type enhanced, 14.0 nCPM)
- TNFSF13B: (cell type enhanced, 218.9 nCPM)
- TNFSF18: (cell type enhanced, 7.4 nCPM)
- TNFSF8 (TNF superfamily member 8): (cell type enhanced, 42.5 nCPM)
- TNFSF9: (cell type enhanced, 37.0 nCPM)
- TOR3A (torsin family 3 member A): (cell type enhanced, 84.2 nCPM)
- TPRA1: (cell type enhanced, 123.9 nCPM)
- TRAF1: (cell type enhanced, 348.6 nCPM)
- TRGV5: (cell type enhanced, 1.2 nCPM)
- TRPV2 (transient receptor potential cation channel subfamily V member 2): (cell type enhanced, 30.7 nCPM)
- TSPAN32: (cell type enhanced, 37.6 nCPM)
- TTYH2 (tweety family member 2): (cell type enhanced, 123.1 nCPM)
- TVP23A: (cell type enhanced, 100.1 nCPM)
- TYMP: (cell type enhanced, 355.1 nCPM)
- TYROBP: (cell type enhanced, 1347.0 nCPM)
- UBASH3B (ubiquitin associated and SH3 domain containing B): (cell type enhanced, 260.6 nCPM)
- UCP2: (cell type enhanced, 182.9 nCPM)
- ULBP1: (cell type enhanced, 3.3 nCPM)
- UTF1: (cell type enhanced, 19.2 nCPM)
- UVRAG: (cell type enhanced, 823.2 nCPM)
- VDR: (cell type enhanced, 110.5 nCPM)
- VENTX: (group enriched, 12.1 nCPM)
- VOPP1: (cell type enhanced, 410.2 nCPM)
- VSIG4: (cell type enhanced, 172.6 nCPM)
- WAS (WASP actin nucleation promoting factor): (cell type enhanced, 104.0 nCPM)
- WDFY4: (cell type enhanced, 683.0 nCPM)
- WNT1: (cell type enhanced, 1.3 nCPM)
- ZBTB46: (cell type enhanced, 168.1 nCPM)
- ZC3H12D: (cell type enhanced, 15.7 nCPM)
- ZEB2: (cell type enhanced, 958.1 nCPM)
- ZNF267 (zinc finger protein 267): (cell type enhanced, 153.7 nCPM)
- ZNF331 (zinc finger protein 331): (cell type enhanced, 760.2 nCPM)
- ZNF366: (group enriched, 84.8 nCPM)
- ZNF467: (cell type enhanced, 31.6 nCPM)
- ZNF469: (cell type enhanced, 8.5 nCPM)
- ZNF710: (cell type enhanced, 222.9 nCPM)

Gene class: Elevated expression in cDC (cell type)
